larval gnathal ganglion
Drosophila melanogaster, Alliance of Genome Resources curated wild-type expression

Region of the embryonic/larval central nervous system consisting of the neuromeres of the three gnathal segments; mandibular, maxillary and labial (Hartenstein et al., 2018). Compared to thoracic and abdominal neuromeres, the number and size of primary lineages are decreased in the labial neuromere, and decrease further in each successive anterior gnathal neuromere (Rickert et al., 2018). It is found in the subesophageal zone, between the tritocerebrum and the prothoracic neuromere (Hartenstein et al., 2018). It separates from the prothoracic neuromere during metamorphosis (Kendroud et al., 2018).

Identifier: FBbt:00100138
Synonyms: embryonic/larval gnathal ganglion; embryonic/larval SOG; embryonic/larval subesophageal ganglion; larval GNG; larval SEG; larval SOG
Parent terms: is a gnathal ganglion; part of larval subesophageal zone
Child terms with annotated genes: larval gnathal neuromere (2)

Genes expressed here (67):
- nemy (no extended memory): (third instar larval stage, in situ reporter) PMID:19064935
- Eaat2 (Excitatory amino acid transporter 2): (third instar larval stage, in situ reporter) PMID:21484805
- Gr59c (Gustatory receptor 59c): (third instar larval stage, in situ reporter) PMID:22031876
- Gr63a (Gustatory receptor 63a): (third instar larval stage, in situ reporter) PMID:22031876
- Gr68a (Gustatory receptor 68a): (third instar larval stage, in situ reporter) PMID:22031876
- Gr93c (Gustatory receptor 93c): (third instar larval stage, in situ reporter) PMID:22031876
- Gr59f (Gustatory receptor 59f): (third instar larval stage, in situ reporter) PMID:22031876
- Lk (Leucokinin): (third instar larval stage, in situ reporter) PMID:19941006; (third instar larval stage, immunohistochemistry) PMID:19941006
- Gr21a (Gustatory receptor 21a): (third instar larval stage, in situ reporter) PMID:22031876
- Gr94a (Gustatory receptor 94a): (third instar larval stage, in situ reporter) PMID:22031876
- Gr93b (Gustatory receptor 93b): (third instar larval stage, in situ reporter) PMID:22031876
- Gr58b (Gustatory receptor 58b): (third instar larval stage, in situ reporter) PMID:22031876
- CCAP (Crustacean cardioactive peptide): (third instar larval stage, RNA in situ) PMID:22593051
- Gr36c (Gustatory receptor 36c): (third instar larval stage, in situ reporter) PMID:22031876
- Poxn (Pox neuro): (embryonic stage 14, immunohistochemistry) PMID:12702651; (embryonic stage 13, immunohistochemistry) PMID:12702651
- VGlut (Vesicular glutamate transporter): (wandering third instar larval stage, immunohistochemistry) PMID:18302156
- Ir60c (Ionotropic receptor 60c): (third instar larval stage, in situ reporter) PMID:27982028
- Gr47b (Gustatory receptor 47b): (third instar larval stage, in situ reporter) PMID:22031876
- Gr59d (Gustatory receptor 59d): (third instar larval stage, in situ reporter) PMID:22031876
- Ir7a (Ionotropic receptor 7a): (third instar larval stage, in situ reporter) PMID:27982028
- Gr93d (Gustatory receptor 93d): (third instar larval stage, in situ reporter) PMID:22031876
- Gr32a (Gustatory receptor 32a): (third instar larval stage, in situ reporter) PMID:22031876
- Gr22e (Gustatory receptor 22e): (third instar larval stage, in situ reporter) PMID:22031876
- anox (anorexia): (larval stage, in situ reporter) PMID:21917925
- sNPF-R (short neuropeptide F receptor): (larval stage, immunohistochemistry) PMID:18344986
- Gr10a (Gustatory receptor 10a): (third instar larval stage, in situ reporter) PMID:22031876
- GABA-B-R3 (metabotropic GABA-B receptor subtype 3): (embryonic stage 17, RNA in situ) PMID:11168554; (embryonic stage 16, RNA in situ) PMID:11168554
- Gr22a (Gustatory receptor 22a): (third instar larval stage, in situ reporter) PMID:22031876
- GABA-B-R1 (metabotropic GABA-B receptor subtype 1): (embryonic stage 14, RNA in situ) PMID:11168554; (embryonic stage 16, RNA in situ) PMID:11168554; 2 more
- NPFR (Neuropeptide F receptor): (late third instar larval stage, RNA in situ) PMID:11897397
- Gr39a (Gustatory receptor 39a): (third instar larval stage, in situ reporter) PMID:22031876
- Gr39b (Gustatory receptor 39b): (third instar larval stage, in situ reporter) PMID:22031876
- Gsc (Goosecoid): (embryonic stage 16, in situ reporter) PMID:26053861; (embryonic stage 15, in situ reporter) PMID:26053861; 1 more
- Gr97a (Gustatory receptor 97a): (third instar larval stage, in situ reporter) PMID:22031876
- Tk (Tachykinin): (third instar larval stage, immunohistochemistry) PMID:10801863; (second instar larval stage, immunohistochemistry) PMID:10801863
- Gr28b (Gustatory receptor 28b): (third instar larval stage, in situ reporter) PMID:22031876
- sNPF (short neuropeptide F precursor): (larval stage, immunohistochemistry) PMID:18803813; (larval stage, RNA in situ) PMID:18803813; 1 more
- Gr9a (Gustatory receptor 9a): (third instar larval stage, in situ reporter) PMID:22031876
- GABA-B-R2 (metabotropic GABA-B receptor subtype 2): (embryonic stage 15, RNA in situ) PMID:11168554; (embryonic stage 17, RNA in situ) PMID:11168554; 2 more
- Gr36b (Gustatory receptor 36b): (third instar larval stage, in situ reporter) PMID:22031876
- Gr33a (Gustatory receptor 33a): (third instar larval stage, in situ reporter) PMID:22031876
- Gr22d (Gustatory receptor 22d): (third instar larval stage, in situ reporter) PMID:22031876
- Gr57a (Gustatory receptor 57a): (third instar larval stage, in situ reporter) PMID:22031876
- Dfd (Deformed): (embryonic stage 16, in situ reporter) PMID:7567459; (prepupal stage P3, immunohistochemistry) PMID:9647692; 19 more
- Gr43a (Gustatory receptor 43a): (third instar larval stage, in situ reporter) PMID:23850280; (third instar larval stage, in situ reporter) PMID:22031876
- mGluR (metabotropic Glutamate Receptor): (third instar larval stage, immunohistochemistry) PMID:11536189
- Gr59e (Gustatory receptor 59e): (third instar larval stage, in situ reporter) PMID:22031876
- Gr77a (Gustatory receptor 77a): (third instar larval stage, in situ reporter) PMID:22031876
- Gr59a (Gustatory receptor 59a): (third instar larval stage, in situ reporter) PMID:22031876
- Cam (Calmodulin): (embryonic stage 14, RNA in situ) PMID:1280154
- lilli (lilliputian): (third instar larval stage, in situ reporter) PMID:11920714
- Tdc2 (Tyrosine decarboxylase 2): (third instar larval stage, in situ reporter) PMID:24752702
- fuss (fussel): (third instar larval stage, RNA in situ) PMID:22874913; (third instar larval stage, RNA in situ) PMID:22879948
- GluRIA (Glutamate receptor IA): (embryonic stage 17, RNA in situ) PMID:1359540; (embryonic stage 16, RNA in situ) PMID:1359540
- pros (prospero): (third instar larval stage, in situ reporter) PMID:10777805
- Hug (Hugin): (first instar larval stage, RNA in situ) PMID:16122349
- ap (apterous): (first instar larval stage, in situ reporter) PMID:9806924; (first instar larval stage, immunohistochemistry) PMID:9806924
- Sxl (Sex lethal): (first instar larval stage, in situ reporter) PMID:21800296; (wandering third instar larval stage, in situ reporter) PMID:21800296; 2 more
- TkR86C (Tachykinin-like receptor at 86C): (wandering third instar larval stage, immunohistochemistry) PMID:19022310
- Gr22b (Gustatory receptor 22b): (third instar larval stage, in situ reporter) PMID:22031876
- Gr2a (Gustatory receptor 2a): (third instar larval stage, in situ reporter) PMID:22031876
- Gr23a (Gustatory receptor 23a): (third instar larval stage, in situ reporter) PMID:22031876
- Lgr3 (Leucine-rich repeat-containing G protein-coupled receptor 3): (third instar larval stage, in situ reporter) PMID:26510564
- Gr66a (Gustatory receptor 66a): (third instar larval stage, in situ reporter) PMID:23850280; (third instar larval stage, in situ reporter) PMID:27982028; 2 more
- CG2162 (uncharacterized protein): (third instar larval stage, in situ reporter) PMID:21800296
- Gr93a (Gustatory receptor 93a): (third instar larval stage, in situ reporter) PMID:22031876
- Gr28a (Gustatory receptor 28a): (third instar larval stage, in situ reporter) PMID:22031876

Further genes annotated to more specific terms (1):
TyrRII
